Relations of Homo sapiens MRC2 in curated interaction databases, through Pathway Commons

MRC2 interacts with AKT1 (IntAct/BioGRID) [PMID 25640309]; ATG16L1 (BioGRID) [PMID 37689310]; ATG9A (BioGRID) [PMID 34369648]; BAG4 (IntAct/BioGRID) [PMID 25640309]; BRMS1 (IntAct/BioGRID) [PMID 25640309]; C1QA (BioGRID) [PMID 33961781]; C1QTNF2 (BioGRID) [PMID 33961781]; C1QTNF9B (BioGRID) [PMID 33961781]; CD9 (IntAct) [PMID 26686862]; CDHR4 (BioGRID) [PMID 33961781]; CER1 (IntAct/BioGRID) [PMID 28514442]; CFTR (IntAct) [PMID 36012204]; CTBP1 (IntAct) [PMID 31041561]; CTSG (BioGRID) [PMID 33961781]; DEFB136 (BioGRID) [PMID 33961781]; EEF1G (IntAct/BioGRID) [PMID 30021884]; ESR2 (IntAct/BioGRID) [PMID 25640309]; FBXO2 (BioGRID) [PMID 33961781]; FBXO6 (BioGRID) [PMID 22268729]; HLA-G (BioGRID) [PMID 33961781]; HSPA1A (BioGRID) [PMID 32687490]; HSPA1B (BioGRID) [PMID 32687490]; HSPA7 (BioGRID) [PMID 32687490]; HSPD1 (IntAct/BioGRID) [PMID 30021884]; KIF20A (BioGRID) [PMID 31586073].
MRC2 interacts with KLRC1 (BioGRID) [PMID 33961781]; KNG1 (IntAct/BioGRID) [PMID 28514442]; LGALS1 (BioGRID) [PMID 33961781]; LGALS3 (IntAct/BioGRID) [PMID 26186194, 28514442, 33961781]; LGALS8 (IntAct/BioGRID) [PMID 26186194, 28514442, 33961781]; LGALS9 (IntAct/BioGRID) [PMID 26186194, 28514442, 33961781]; LGALS9B (BioGRID) [PMID 33961781]; LMAN2L (IntAct/BioGRID) [PMID 28514442]; LYZL2 (IntAct/BioGRID) [PMID 28514442]; MAGEA8 (BioGRID) [PMID 33961781]; MTDH (BioGRID) [PMID 22199357]; NDEL1 (IntAct/BioGRID) [PMID 17043677, 31413325]; NDP (BioGRID) [PMID 33961781]; PALB2 (IntAct/BioGRID) [PMID 25640309]; PATE1 (BioGRID) [PMID 33961781]; PAX2 (IntAct/BioGRID) [PMID 25640309]; PPM1D (IntAct/BioGRID) [PMID 25640309]; PTPN1 (IntAct/BioGRID) [PMID 25640309]; RAB11A (BioGRID) [PMID 34079125]; RAB4A (BioGRID) [PMID 34079125]; RAC1 (BioGRID) [PMID 31871319]; RAC2 (BioGRID) [PMID 31871319]; RAF1 (IntAct/BioGRID) [PMID 25640309]; RB1CC1 (IntAct/BioGRID) [PMID 25640309]; RHOA (BioGRID) [PMID 31871319].
MRC2 interacts with RHOB (BioGRID) [PMID 31871319]; RNF4 (BioGRID) [PMID 29180619]; SCGB1D1 (IntAct/BioGRID) [PMID 28514442]; SLC26A4-AS1 (BioGRID) [PMID 32939012]; ST8SIA4 (IntAct/BioGRID) [PMID 28514442, 33961781]; TAFA2 (BioGRID) [PMID 33961781]; TAFA3 (IntAct/BioGRID) [PMID 28514442, 33961781]; TAFA4 (IntAct/BioGRID) [PMID 28514442, 33961781]; TALDO1 (IntAct/BioGRID) [PMID 28514442]; TANK (IntAct/BioGRID) [PMID 30561431]; TGOLN2 (BioGRID) [PMID 35696571]; TRIM67 (BioGRID) [PMID 36215168]; TSPAN15 (IntAct) [PMID 26686862]; TSPAN5 (IntAct) [PMID 26686862]; VDAC3 (BioGRID) [PMID 31536960]; VIRMA (BioGRID) [PMID 29507755]; XRCC3 (IntAct/BioGRID) [PMID 25640309].